GO term: high-affinity ferric iron transmembrane transporter activity
Species: Saccharomyces cerevisiae S288C
Database: Gene Ontology annotations
Description: Enables the transfer of ferric iron (Fe(III) or Fe3+) ions from one side of a membrane to the other. In high-affinity transport the transporter is able to bind the solute even if it is only present at very low concentrations.
Identifier: GO:0015092
Parent terms: is a ferric iron transmembrane transporter activity
Aspect: molecular function
Evidence codes: IDA direct assay

Complexes and other annotated entities (1):
- FET3-FTR1 high affinity iron permease complex: enables, IDA PMID:16700543
